# GO0050051 leukotriene b4 20 monooxygenase activity

Organism: Homo sapiens
Source: miEAA, miRWalk GO mature

microRNAs (1):
- hsa-miR-26b-5p
